Organism: Saccharomyces cerevisiae S288C
Source: Gene Ontology annotations
Aspect: biological process
Evidence codes: IMP mutant phenotype

Genes annotated directly (1):
- KCS1 (inositol polyphosphate kinase KCS1): involved in, IMP PMID:23824185

Further genes annotated to more specific terms (1):
- SNF1 (AMP-activated serine/threonine-protein kinase catalytic subunit SNF1)

GO term: regulation of inositol phosphate biosynthetic process
Any process that modulates the rate, frequency or extent of inositol phosphate biosynthesis. Inositol phosphate biosynthetic processes are the chemical reactions and pathways resulting in the formation of an inositol phosphate, 1,2,3,4,5,6-cyclohexanehexol, with one or more phosphate groups attached.
Identifier: GO:0010919
Synonyms: regulation of inositol phosphate biosynthesis
Parent terms: is a regulation of carbohydrate biosynthetic process; is a regulation of phosphorus metabolic process; is a regulation of alcohol biosynthetic process
Regulates: regulates inositol phosphate biosynthetic process
Child terms with annotated genes: negative regulation of inositol phosphate biosynthetic process (1)
